S-adenosylmethionine-dependent methyltransferase activity
Bos taurus, Gene Ontology annotations

Catalysis of the transfer of a methyl group from S-adenosyl-L-methionine to a substrate.

Identifier: GO:0008757
Synonyms: S-adenosyl methionine-dependent methyltransferase activity; SAM-dependent methyltransferase activity
Parent terms: is a methyltransferase activity
Child terms with annotated genes: phosphatidyl-N-methylethanolamine N-methyltransferase activity (1); DNA (cytosine-5-)-methyltransferase activity (3); diphthine synthase activity (1); phenylethanolamine N-methyltransferase activity (1); phosphatidylethanolamine N-methyltransferase activity (1); protein C-terminal S-isoprenylcysteine carboxyl O-methyltransferase activity (1); protein-L-isoaspartate (D-aspartate) O-methyltransferase activity (3); nicotinamide N-methyltransferase activity (1); thiopurine S-methyltransferase activity (1); mRNA methyltransferase activity (10); rRNA methyltransferase activity (19); protein-glutamate O-methyltransferase activity (1); polyprenyldihydroxybenzoate methyltransferase activity (1); catechol O-methyltransferase activity (2); arginine N-methyltransferase activity (12); lysine N-methyltransferase activity (54); tRNA (guanine) methyltransferase activity (11); tRNA (adenine) methyltransferase activity (4); tRNA (cytidine) methyltransferase activity (7); acetylserotonin O-methyltransferase activity (1); glycine N-methyltransferase activity (2); protein-L-histidine N-tele-methyltransferase activity (2); protein C-terminal leucine carboxyl O-methyltransferase activity (1); thiol S-methyltransferase activity (1); tRNA (uracil(54)-C5)-methyltransferase activity, S-adenosyl methionine-dependent (1); guanidinoacetate N-methyltransferase activity (1); carnosine N-methyltransferase activity (1); arsenite methyltransferase activity (1); protein-glutamine N-methyltransferase activity (3); histamine N-methyltransferase activity (1); 3-demethylubiquinol 3-O-methyltransferase activity (1); RNA cap trimethylguanosine synthase activity (1); N-terminal protein N-methyltransferase activity (2); protein-cysteine methyltransferase activity (2); protein-L-histidine N-pros-methyltransferase activity (2); 3-demethylubiquinone 3-O-methyltransferase activity (1); diphthine methyl ester synthase activity (1); RNA 5'-gamma-phosphate methyltransferase activity (1)
Aspect: molecular function
Evidence codes: IEA electronic annotation; ISS sequence or structural similarity

Genes annotated directly (1):
- DCPH1 (damage control phosphatase 1): enables, ISS

Genes annotated directly: enables, IEA (35):
SUV39H1, BUD23, ALKBH8, NDUFAF5, HEMK1, CSKMT, NOP2, METTL8, METTL4, ECE2, CARNMT1, PRMT8, COQ3, METTL2A, TRMT9B, TMT1B, F1N7H2, METTL5, PEMT, MEPCE, COQ5, NSUN4, TRMT11, NSUN3, PNMT,
METTL14, TPMT, LCMT1, NNMT, PRMT7, FTSJ1, INMT, TMT1A, ZCCHC4, EEF1AKMT1

Shown not to apply (2):
- DCPH1 : enables, ISS
- PCMTD1 (protein-L-isoaspartate (D-aspartate) O-methyltransferase domain containing 1)

Further genes annotated to more specific terms (119):
PRMT9, TRMT13, KMT5B, TFB1M, LOC112443696, EHMT1, TRMT61B, DIMT1, DNMT3B, TP53BP1, EEF1AKMT3, METTL25B, ATPSCKMT, METTL1, KMT2C, SMYD2, NSD2, TFB2M, SPOUT1, PRMT5, CAMKMT, HEMK2, THUMPD3, PCIF1, METTL15,
KMT2D, TRMT1, EZH2, PCMT1, KMT5C, EEF1AKMT2, METTL21A, TARBP1, SETD3, TRMT1L, GNMT, SETD1A, TRMT2A, CARM1, SETD2, G3X834, KMT5A, PRDM6, EMG1, HNMT, THUMPD2, RNMT, NSD3, METTL13, FBL,
PRMT1, COMT, PRMT6, VCPKMT, GAMT, METTL16, TRMT61A, TRMT10C, ANTKMT, NSD1, PCMTD2, SETD5, PRMT2, A0AAA9SSU7, SMYD1, ETFBKMT, SETD6, KMT2B, TRMT5, ASH1L, SETDB2, PRMT3, MRM2, NTMT2, ICMT,
FTSJ3, SETDB1, RRP8, METTL23, METTL9, TRMT10B, EEF2KMT, PRDM9, DPH5, SETD4, FBXO11, METTL6, AS3MT, TOMT, SUV39H2, KMT2A, TGS1, PCMTD1, NSUN2, PRDM8, EHMT2, MRM1, METTL3, EZH1, METTL18,
SMYD3, DOT1L, TRMT10A, NTMT1, PRDM16, HPD, DNMT1, DNMT3A, NDUFAF7, SETMAR, SETD1B, SETD7, METTL21C, FDXACB1, PRDM2, SMYD5, ASMT, TRDMT1, NSUN5
